Organism: Mus musculus
Source: GenAge model organisms

Genes (85):
- Nfkb1 (nuclear factor of kappa light polypeptide gene enhancer in B cells 1, p105): manipulation: lifespan decrease up to 33%
- Sqstm1 (sequestosome 1): manipulation: lifespan decrease up to 34%
- Pten (phosphatase and tensin homolog): manipulation: lifespan increase and decrease
- Ncor2 (nuclear receptor co-repressor 2): manipulation: lifespan decrease up to 50%
- Rbm38 (RNA binding motif protein 38): manipulation: lifespan decrease up to 22%
- Ercc1 (excision repair cross-complementing rodent repair deficiency, complementation group 1): manipulation: lifespan decrease up to 83%
- Txn1 (thioredoxin 1): manipulation: lifespan increase up to 35%
- Casp2 (caspase 2): manipulation: lifespan decrease
- Sirt7 (sirtuin 7): manipulation: lifespan decrease up to 59%
- Ercc4 (excision repair cross-complementing rodent repair deficiency, complementation group 4): manipulation: lifespan decrease
- Fxn (frataxin): manipulation: lifespan decrease
- Fn1 (fibronectin 1): manipulation: lifespan decrease
- Atm (ataxia telangiectasia mutated): manipulation: lifespan decrease
- Nos3 (nitric oxide synthase 3, endothelial cell): manipulation: lifespan decrease
- Slc25a4 (solute carrier family 25 (mitochondrial carrier, adenine nucleotide translocator), member 4): manipulation: lifespan decrease
- Adra1a (adrenergic receptor, alpha 1a): manipulation: lifespan increase up to 10%
- Stub1 (STIP1 homology and U-Box containing protein 1): manipulation: lifespan decrease
- Jund (jun D proto-oncogene, AP-1 transcription factor subunit): manipulation: lifespan decrease up to 17%
- 4521: manipulation: lifespan increase up to 16%
- Topors (topoisomerase I binding, arginine/serine-rich): manipulation: lifespan decrease up to 42%
- Atr (ataxia telangiectasia and Rad3 related): manipulation: lifespan decrease
- Apoe (apolipoprotein E): manipulation: lifespan decrease
- Hells (helicase, lymphoid specific): manipulation: lifespan decrease
- Plau (plasminogen activator, urokinase): manipulation: lifespan increase up to 20%
- Xpa (xeroderma pigmentosum, complementation group A): manipulation: lifespan decrease
- Socs2 (suppressor of cytokine signaling 2): manipulation: lifespan decrease up to 35%
- Msh2 (mutS homolog 2): manipulation: lifespan decrease
- Mgat5 (mannoside acetylglucosaminyltransferase 5): manipulation: lifespan decrease
- Mcm2 (minichromosome maintenance complex component 2): manipulation: lifespan decrease
- Kl (klotho): manipulation: lifespan increase and decrease
- Mir17 (microRNA 17): manipulation: lifespan increase up to 16%
- Bmal1 (basic helix-loop-helix ARNT like 1): manipulation: lifespan decrease
- Arhgap1 (Rho GTPase activating protein 1): manipulation: lifespan decrease
- Siglece (sialic acid binding Ig-like lectin E): manipulation: lifespan decrease up to 17%
- Cat (catalase): manipulation: lifespan increase up to 21%
- Pparg (peroxisome proliferator activated receptor gamma): manipulation: lifespan increase and decrease
- Chek2 (checkpoint kinase 2): manipulation: lifespan decrease
- Neil1 (nei endonuclease VIII-like 1 (E. coli)): manipulation: lifespan decrease
- 6649: manipulation: lifespan decrease
- Ercc2 (excision repair cross-complementing rodent repair deficiency, complementation group 2): manipulation: lifespan decrease
- Trp53 (transformation related protein 53): manipulation: lifespan decrease up to 23%
- Cdc14b (CDC14 cell division cycle 14B): manipulation: lifespan 
- Gsk3a (glycogen synthase kinase 3 alpha): manipulation: lifespan decrease
- Bub3 (BUB3 mitotic checkpoint protein): manipulation: lifespan decrease up to 12%
- Ppm1d (protein phosphatase 1D magnesium-dependent, delta isoform): manipulation: lifespan decrease
- Bub1b (BUB1B, mitotic checkpoint serine/threonine kinase): manipulation: lifespan increase and decrease
- Sod2 (superoxide dismutase 2, mitochondrial): manipulation: lifespan decrease up to 43%
- Brca1 (breast cancer 1, early onset): manipulation: lifespan decrease
- Clock (clock circadian regulator): manipulation: lifespan decrease up to 15%
- Sirt6 (sirtuin 6): manipulation: lifespan increase and decrease
- Zmpste24 (zinc metallopeptidase, STE24): manipulation: lifespan decrease
- Htr1b (5-hydroxytryptamine (serotonin) receptor 1B): manipulation: lifespan decrease
- Sirt1 (sirtuin 1): manipulation: lifespan increase and decrease
- Cav1 (caveolin 1, caveolae protein): manipulation: lifespan decrease up to 50%
- Foxm1 (forkhead box M1): manipulation: lifespan decrease
- Ucp2 (uncoupling protein 2 (mitochondrial, proton carrier)): manipulation: lifespan increase up to 20%
- Gdf15 (growth differentiation factor 15): manipulation: lifespan increase up to 43%
- Fgf21 (fibroblast growth factor 21): manipulation: lifespan increase up to 36%
- Atg5 (autophagy related 5): manipulation: lifespan increase up to 17%
- Trp63 (transformation related protein 63): manipulation: lifespan decrease up to 70%
- Rae1 (ribonucleic acid export 1): manipulation: lifespan decrease
- Pck1 (phosphoenolpyruvate carboxykinase 1, cytosolic): manipulation: lifespan increase
- Pawr (pro-apoptotic WT1 regulator): manipulation: lifespan increase and decrease
- Hnrnpd (heterogeneous nuclear ribonucleoprotein D): manipulation: lifespan decrease
- Prdx1 (peroxiredoxin 1): manipulation: lifespan decrease
- Cisd2 (CDGSH iron sulfur domain 2): manipulation: lifespan increase and decrease
- Cdk7 (cyclin dependent kinase 7): manipulation: lifespan decrease
- Tpp2 (tripeptidyl peptidase II): manipulation: lifespan decrease
- Col1a1 (collagen, type I, alpha 1): manipulation: lifespan decrease
- Top3b (topoisomerase (DNA) III beta): manipulation: lifespan decrease
- Xrcc5 (X-ray repair complementing 5): manipulation: lifespan decrease up to 40%
- 2539: manipulation: lifespan increase up to 14%
- Mt1 (metallothionein 1): manipulation: lifespan increase up to 14%
- Dmd (dystrophin, muscular dystrophy): manipulation: lifespan decrease up to 18%
- Fgf23 (fibroblast growth factor 23): manipulation: lifespan decrease
- Htra2 (HtrA serine peptidase 2): manipulation: lifespan decrease
- Efemp1 (epidermal growth factor-containing fibulin-like extracellular matrix protein 1): manipulation: lifespan decrease up to 20%
- Parp1 (poly (ADP-ribose) polymerase family, member 1): manipulation: lifespan decrease up to 25%
- Tert (telomerase reverse transcriptase): manipulation: lifespan increase
- Xrcc6 (X-ray repair cross complementing 6): manipulation: lifespan decrease
- Grn (granulin): manipulation: lifespan decrease
- Trp73 (transformation related protein 73): manipulation: lifespan decrease up to 31%
- Msra (methionine sulfoxide reductase A): manipulation: lifespan decrease
- Polg (polymerase (DNA directed), gamma): manipulation: lifespan decrease
- Rictor (RPTOR independent companion of MTOR, complex 2): manipulation: lifespan decrease up to 40%

Gene set: Pro-Longevity genes
